Gene list: Fulminant Hepatitis
Species: Homo sapiens
Database: Harmonizome dataset DisGeNET Gene-Disease Associations
Description: Acute hepatitis complicated by acute liver failure with hepatic encephalopathy occurring less than 8 weeks after the onset of jaundice. (Human Phenotype Ontology, HP_0004787)
Link: https://www.disgenet.org/browser/0/1/0/C0302809
Set type: disease
Association: gene-disease associations curated from genetic association studies
Measurement: genetic association by data aggregation from genome-wide association and other genetic association studies

Genes (55):
- STON1-GTF2A1L (STON1-GTF2A1L readthrough)
- F2 (coagulation factor II, thrombin)
- LTA (lymphotoxin alpha)
- IL33 (interleukin 33)
- CASP3 (caspase 3)
- NR0B2 (nuclear receptor subfamily 0 group B member 2)
- NLRP3 (NLR family pyrin domain containing 3)
- NFE2L2 (NFE2 like bZIP transcription factor 2)
- HMOX1 (heme oxygenase 1)
- AFM (afamin)
- SCGB1A1 (secretoglobin family 1A member 1)
- NOS2 (nitric oxide synthase 2)
- KLRC4-KLRK1 (KLRC4-KLRK1 readthrough)
- KCTD9 (potassium channel tetramerization domain containing 9)
- FGL2 (fibrinogen like 2)
- LGALS9 (galectin 9)
- CAMKK2 (calcium/calmodulin dependent protein kinase kinase 2)
- TLR2 (toll like receptor 2)
- VSIG4 (V-set and immunoglobulin domain containing 4)
- CASP1 (caspase 1)
- NR1D1 (nuclear receptor subfamily 1 group D member 1)
- GTF2A1L (general transcription factor IIA subunit 1 like)
- STON1 (stonin 1)
- C5 (complement C5)
- MAP3K8 (mitogen-activated protein kinase kinase kinase 8)
- AHI1 (Abelson helper integration site 1)
- TLR4 (toll like receptor 4)
- TNF (tumor necrosis factor)
- SOCS1 (suppressor of cytokine signaling 1)
- APRT (adenine phosphoribosyltransferase)
- CXCL10 (C-X-C motif chemokine ligand 10)
- IVNS1ABP (influenza virus NS1A binding protein)
- C5AR1 (complement C5a receptor 1)
- XIAP (X-linked inhibitor of apoptosis)
- RIPK1 (receptor interacting serine/threonine kinase 1)
- FAS (Fas cell surface death receptor)
- BBC3 (BCL2 binding component 3)
- IL18 (interleukin 18)
- PTPRO (protein tyrosine phosphatase receptor type O)
- EXT1 (exostosin glycosyltransferase 1)
- PTPN11 (protein tyrosine phosphatase non-receptor type 11)
- REN (renin)
- TP53 (tumor protein p53)
- NOS1 (nitric oxide synthase 1)
- IFNG (interferon gamma)
- GPNMB (glycoprotein nmb)
- IL1RN (interleukin 1 receptor antagonist)
- NCKIPSD (NCK interacting protein with SH3 domain)
- ASZ1 (ankyrin repeat, SAM and basic leucine zipper domain containing 1)
- KLRK1 (killer cell lectin like receptor K1)
- GABPA (GA binding protein transcription factor subunit alpha)
- MFAP1 (microfibril associated protein 1)
- IL10 (interleukin 10)
- SH2D1A (SH2 domain containing 1A)
- NTSR1 (neurotensin receptor 1)
